Organism: Homo sapiens
Source: Human Phenotype Ontology gene annotations

Genes with this phenotype in their diseases (11):
- OFD1 (OFD1 centriole and centriolar satellite protein): Orofaciodigital syndrome type 6 (ORPHA:2754, occasional)
- TMEM216 (transmembrane protein 216): Orofaciodigital syndrome type 6 (ORPHA:2754, occasional)
- TCTN3 (tectonic family member 3): Orofaciodigital syndrome type 6 (ORPHA:2754, occasional)
- CPLANE1 (ciliogenesis and planar polarity effector complex subunit 1): Orofaciodigital syndrome type 6 (ORPHA:2754, occasional)
- TOPORS (TOP1 binding arginine/serine rich protein, E3 ubiquitin ligase): Orofaciodigital syndrome type 6 (ORPHA:2754, occasional)
- ZRSR2 (zinc finger CCCH-type, RNA binding motif and serine/arginine rich 2): orofaciodigital syndrome 21 (OMIM:301132, 2/8)
- FAM149B1 (family with sequence similarity 149 member B1): Orofaciodigital syndrome type 6 (ORPHA:2754, occasional)
- PDE6D (phosphodiesterase 6D): Orofaciodigital syndrome type 6 (ORPHA:2754, occasional)
- KIAA0753 (KIAA0753): orofaciodigital syndrome XV (OMIM:617127, 1/1); Orofaciodigital syndrome type 6 (ORPHA:2754, occasional)
- TMEM231 (transmembrane protein 231): Orofaciodigital syndrome type 6 (ORPHA:2754, occasional)
- KIF7 (kinesin family member 7): Orofaciodigital syndrome type 6 (ORPHA:2754, occasional)

Phenotype: Midline notch of upper alveolar ridge
Identifier: HP:0009084
Synonyms: Midline cleft of maxillary alveolar process; Midline cleft of upper alveolar ridge; Midline notch of maxillary alveolar process; Midline notch of maxillary alveolar ridge; Midline notch of upper gum ridge
Parent terms: is a Abnormal alveolar ridge morphology
